Set: PMC4580625-pone.0138726.s006.xlsx-Immune Molecular modules-HIF1A Mod HIF1A
Species: Homo sapiens
Database: Enrichr library Rummagene transcription factors
Study: PMC4580625
Set type: gene sets mined from supplementary tables of open-access papers
Resource: https://rummagene.com/

Genes (95):
ACOT9, ADPGK, AP3B1, ASAH1, ATP2B1, AZIN1, B3GNT5, BCL10, BNIP2, CALCOCO2, CBX6, CCDC9, CCNK, CCR1, CHD1, CHMP2B, CHSY1, CLEC7A, CMIP, CPEB2, CPEB3, CSNK1A1, CSRNP1, CTSS, CWC25,
CXCL16, CYTIP, ELL2, ERP44, ETF1, ETS2, ETV6, FEM1C, FGD4, GADD45B, GDAP2, GLUL, GNA13, GNAI3, GNB4, GORASP1, HIF1A, ICAM1, ITPRID2, IVNS1ABP, JDP2, KAT5, KDM1B, KDM7A, LACTB,
LAPTM5, LONRF1, MAP1LC3B, MAP1LC3B2, MCL1, MNT, MTF1, MTMR6, MYD88, NFIL3, NFKB2, NOTCH2, NR1H2, PFKFB3, PIM3, PLAUR, PLEK, PNPLA8, PRKAG2, PTPRE, PURB, QKI, RAB1A, RELB, RELT,
RILPL2, RIT1, RLIM, RNASEK, SAMD8, SAT1, SH3BP2, SLC15A3, STK17B, STX11, THEMIS2, TPM3, TRIB1, TSC22D2, UBE2D3, UNC93B1, USP8, VAMP3, YTHDF3, ZSWIM6
